Organism: Homo sapiens
Source: ChEA3 tissue library, osteoblast
Content: genes co-expressed with the factor in samples of this tissue

Co-expressed genes (300):
LSM3, PECAM1, CCDC34, IFT25, PAIP2B, ROMO1, CDKN3, PCLAF, CIAO2A, RBX1, SNRPG, OARD1, SELENOK, FBXO48, COX7B, ITGB3BP, PFDN6, CDC26, H2AC25, FMC1, COX7A2, UQCRH, RAD51C, ATP5MJ, MRPL57,
MRPS28, TMA7, MRPS22, DPY30, SNRPF, MIX23, KRABD1, RPL41, SPATA31D4, NDUFB6, EFCAB11, MRPL33, RPL26, NUDT1, CENPQ, ZNF3, NDUFB8, LSM5, COX6B1, MRPL51, UBL5, NDUFC1, RPL37, COX6B2, RP11-390M11.1,
RPS19, SMIM26, RPL32, RPS17, TMEM14B, BPIFA2, NUDCD2, DGCR6L, TMEM256, CMC2, AC092933.4, BOLA2B, AC093826.1, C16orf95, RPL39L, MYL6B, METTL26, AC012314.1, AC012314.2, AC012314.3, AC012314.4, AC012314.5, AC012314.6, GCHFR, ELOB,
PFDN4, USP17L6P, SAP18, PIN4, STRA13, ATP5IF1, TCEAL2, SREK1IP1, MRPS18C, RAB13, C12orf57, MRPL13, BOLA3, MRPS17, SF3B6, CENPW, NAA38, RPL36AL, SNRPE, HSCB, NDUFB1, C5orf63, MOCS2, OLA1P2, MICOS10,
ARL16, NDUFA1, CKS2, CRYBB2P1, RPL37A, PCNPP2, MND1, SPC25, NDUFB4, ACSL6, RPL31, ELOC, COX7C, HSPE1, MS4A10, ARL6IP4, MRPL23, HINT2, CTRC, PTTG1, RPS15A, RPS24, TMBIM7P, MEA1, SNRPD1,
MRPL27, RP3-499B10.3, PAM16, SLIRP, NDUFS6, RPL30, WDR74, BLOC1S1, UQCC5, ZSWIM7, MCMDC2, NDUFA2, NSA2, EXOSC3, BCCIP, FAM216A, ECEL1P1, HMGN5, SIVA1, ATP5MK, HNRNPA1L3, COX6C, GEMIN6, SUMO1, ZNF157,
NDUFB7, CH17-472G23.2, MRPS33, BTBD17, RPS2, ATP5PF, ATP5PD, NDUFB3, CATIP, NENF, RBIS, BAD, PET100, TZMP1, CENPM, ASRGL1, MRPL40, RPA3, COA4, RPS27L, NME7, LAGE3, RPL39, PDCD5, SPIB,
NFU1, VIL1, DDT, TPRKB, CCDC167, UQCR10, PDCD6IPP2, RPS12, KIAA1210, CFAP68, SCAND1, PTRHD1, RND1, PSMC3IP, SEC14L3, OR4C3, MNS1, SKA2, CHCHD5, FOXA2, HES2, DMC1, RUMY1, ZNHIT3, AAMDC,
EMC9, POLR2K, OIP5, MRPL54, SMIM10L1, SEM1, TOMM5, TMEM160, RPL36A, ZRSR2, HMGB1P17, LAMTOR5, ZMAT2, MRPL16, RPS18, CCDC13, CA14, NDUFV2, CMC1, MTHFS, UQCRB, ATP5PO, UQCC2, COA8, RPS23,
POLB, PRR34, TOMM6, FKBP3, KLK2, COX6A1, DEFA1, S100A13, NDUFA6, UBE2T, ENY2, SMDT1, NDUFB5, CCDC148, NDUFA11, MRPL18, RPL17, RPS27, NDUFS5, RPL34, RP11-58E21.1, UQCC3, ANAPC11, AC131263.1, MRPL14,
DSCR4, CCDC63, NDUFA7, MRPS21, ACYP1, ENHO, RPS20, OR5BD1P, CCL5, SNF8, SELENOH, RPS19BP1, RP11-452G18.2, MRPL1, COX17, NEDD8, RP11-66N5.2, HRAS, LCN8, CCDC88B, UQCR11, SNRPC, NDUFS4, RHBG, SARNP,
SV2C, ZMAT5, AC007040.11, RP1-101G11.2, CWC15, NDUFAB1, RP11-380D15.2, BBLN, MRPL47, DCXR, RPL38, MRPL48, IFI27L1, CETN3, KGD4, RP11-570L14.1, RP11-44M6.3, YBEY, RP11-345J4.5, APIP, SWI5, C22orf39, RPS21, CWC27, NDUFB11

Transcription factor: KLF17 (KLF transcription factor 17)
